GO term: endopeptidase activity
Species: Escherichia coli K-12
Database: Gene Ontology annotations
Description: Catalysis of the hydrolysis of internal, alpha-peptide bonds in a polypeptide chain.
Identifier: GO:0004175
Parent terms: is a peptidase activity
Child terms with annotated genes: aspartic-type endopeptidase activity (4); metalloendopeptidase activity (17); serine-type endopeptidase activity (17); threonine-type endopeptidase activity (1); signal peptidase activity (1); peptidoglycan endopeptidase activity (1); oligopeptidase activity (1)
Aspect: molecular function
Evidence codes: EXP inferred from experiment; IBA biological aspect of ancestor; IDA direct assay; IEA electronic annotation; IMP mutant phenotype; RCA reviewed computational analysis

Genes annotated directly (22):
- hycI (hydrogenase 3 maturation protease): enables, IDA PMID:7851435; IBA
- sppA (protease IV, a signal peptide peptidase): enables, IDA PMID:3522590
- mepM (peptidoglycan endopeptidase MepM): enables, IDA PMID:23062283; IEA
- lspA (lipoprotein signal peptidase): enables, EXP PMID:11894915; IDA PMID:6363408; IBA
- pppA (prepilin peptidase): enables, IMP PMID:9515702
- rseP (intramembrane zinc metalloprotease RseP): enables, IBA; IEA
- yafL (NlpC/P60 family protein YafL): enables, IBA
- pbpG (peptidoglycan DD-endopeptidase PbpG): enables, IDA PMID:7925376
- ompT (omptin family outer membrane protease OmpT): enables, IMP PMID:3277950; IEA
- ampH (peptidoglycan DD-carboxypeptidase/peptidoglycan DD-endopeptidase): enables, IDA PMID:22001512
- prc (tail-specific protease): enables, IDA PMID:8520476; IBA; IEA
- lepB (signal peptidase I): enables, IMP PMID:2999144; IDA PMID:6995457; IDA PMID:7837264
- dacB (peptidoglycan DD-endopeptidase DacB): enables, IDA PMID:2046551
- glpG (rhomboid protease GlpG): enables, IMP PMID:24315097
- mepK (peptidoglycan L,D-endopeptidase): enables, IDA PMID:30940749; IBA
- nlpC (NlpC/P60 family lipoprotein NlpC): enables, IBA
- mepA (peptidoglycan DD-endopeptidase/peptidoglycan LD-endopeptidase): enables, IMP PMID:2187143; IMP PMID:6343788
- mepH (peptidoglycan endopeptidase/peptidoglycan L,D-carboxypeptidase MepH): enables, IDA PMID:23062283; IBA
- hyaD (putative hydrogenase 1 maturation protease HyaD): enables, IBA
- hybD (hydrogenase 2 maturation protease): enables, IDA PMID:26170410; IDA PMID:28539366; IBA
- mepS (peptidoglycan endopeptidase/peptidoglycan L,D-carboxypeptidase): enables, IDA PMID:23062283; IBA; RCA PMID:12620121
- dpaA (peptidoglycan meso-diaminopimelic acid protein amidase A): enables, IDA PMID:33947763; IBA

Further genes annotated to more specific terms (27):
actS, bepA, clpP, dcp, degP, degQ, degS, envC, ftsH, gspO, hslV, htpX, ldcA, lexA, loiP, lon, nlpD, pqqL, prlC, ptrA, ptrB, sohB, ybeY, ycaL, ycbZ,
ydgD, ytfB
